microRNA set: entry of viral genome into host nucleus through nuclear pore complex via importin
Species: Homo sapiens
Database: miEAA, miRPathDB GO Biological process mature

microRNAs (6):
hsa-miR-221-3p, hsa-miR-222-3p, hsa-miR-3617-5p, hsa-miR-641, hsa-miR-106a-5p, hsa-miR-26a-5p
